intracellular oxygen homeostasis
Macaca mulatta, Gene Ontology annotations

A homeostatic process involved in the maintenance of a steady state level of oxygen within a cell.

Identifier: GO:0032364
Synonyms: cellular oxygen homeostasis
Parent terms: is a intracellular chemical homeostasis
Aspect: biological process
Evidence codes: IBA biological aspect of ancestor; IEA electronic annotation

Genes annotated directly (3):
- EPAS1 (endothelial PAS domain protein 1): involved in, IBA
- HIF1A (hypoxia inducible factor 1 subunit alpha): involved in, IBA; IEA
- HIF3A (hypoxia inducible factor 3 subunit alpha): involved in, IBA

Genes annotated directly: involved in, IEA (4):
CIAO3 SOD2 AQP11 EGLN1
